Organism: Mus musculus
Source: miEAA, GO Annotations indirect mature

microRNAs (5):
mmu-miR-297c-5p, mmu-miR-297b-5p, mmu-miR-297a-5p, mmu-miR-188-5p, mmu-miR-1903

microRNA set: serotonin-activated cation-selective channel complex (GO:1904602)
